# positive regulation of peptide secretion

Organism: Drosophila melanogaster
Source: Gene Ontology annotations
Aspect: biological process
Evidence codes: IMP mutant phenotype

Any process that activates or increases the frequency, rate, or extent of peptide secretion.

Genes annotated directly (1):
- dimm (dimmed): involved in, IMP PMID:16870731

Further genes annotated to more specific terms (8):
- Glut1 (Glucose transporter 1)
- AdipoR (Adiponectin receptor)
- Rab1 (Rab1)
- teq (Tequila)
- unc-104 (uncoordinated-104)
- Gbp1 (Growth-blocking peptide 1)
- JhI-21 (Juvenile hormone Inducible-21)
- Akh (Adipokinetic hormone)

Identifier: GO:0002793
Synonyms: up regulation of peptide secretion; up-regulation of peptide secretion; upregulation of peptide secretion
Parent terms: is a regulation of peptide secretion; is a positive regulation of secretion
Regulates: positively regulates peptide secretion
Child terms with annotated genes: positive regulation of peptide hormone secretion (8)
